# obsolete distal medullary amacrine neuron Dm8b

Organism: Drosophila melanogaster
Source: Alliance of Genome Resources curated wild-type expression

Distal medullary amacrine neuron that branches in medulla layers M6, M7 and M8 (Hasegawa et al., 2011).

Genes expressed here (2):
- dac (dachshund): (adult stage, immunohistochemistry) PMID:21303851
- vvl (ventral veins lacking): (adult stage, in situ reporter) PMID:21303851

Identifier: FBbt:00110069
